Organism: Homo sapiens
Source: DSigDB
Evidence: kinase inhibitor profiling, FDA panel

Targets (39):
- ABL1 (ABL proto-oncogene 1, non-receptor tyrosine kinase): Kd 15.0 nM; Kd 13.0 nM; Kd 4.9 nM; Kd 12.0 nM
- ABL2 (ABL proto-oncogene 2, non-receptor tyrosine kinase): Kd 26.0 nM; 4.86% of control activity at 0.5uM
- BLK (BLK proto-oncogene, Src family tyrosine kinase): Kd 500.0 nM
- BRAF (B-Raf proto-oncogene, serine/threonine kinase): Kd 570.0 nM; 11.5% of control activity at 0.5uM
- CDC42BPB (CDC42 binding protein kinase beta): Kd 910.0 nM
- CSF1R (colony stimulating factor 1 receptor): Kd 45.0 nM
- DDR1 (discoidin domain receptor tyrosine kinase 1): Kd 1.1 nM
- DDR2 (discoidin domain receptor tyrosine kinase 2): Kd 33.0 nM; 1.77% of control activity at 0.5uM
- EPHA1 (EPH receptor A1): Kd 590.0 nM
- EPHA2 (EPH receptor A2): Kd 230.0 nM; 10.82% of control activity at 0.5uM
- EPHA3 (EPH receptor A3): Kd 110.0 nM
- EPHA4 (EPH receptor A4): Kd 330.0 nM; 12.03% of control activity at 0.5uM
- EPHA6 (EPH receptor A6): Kd 640.0 nM
- EPHA8 (EPH receptor A8): Kd 37.0 nM
- EPHB1 (EPH receptor B1): 10.56% of control activity at 0.5uM
- EPHB2 (EPH receptor B2): Kd 640.0 nM; 1.55% of control activity at 0.5uM
- EPHB3 (EPH receptor B3): Kd 1000.0 nM; 5.59% of control activity at 0.5uM
- EPHB4 (EPH receptor B4): Kd 730.0 nM; 11.44% of control activity at 0.5uM
- EPHB6 (EPH receptor B6): Kd 500.0 nM
- FGR (FGR proto-oncogene, Src family tyrosine kinase): Kd 320.0 nM
- FRK (fyn related Src family tyrosine kinase): Kd 86.0 nM
- HCK (HCK proto-oncogene, Src family tyrosine kinase): Kd 390.0 nM
- KIT (KIT proto-oncogene, receptor tyrosine kinase): Kd 260.0 nM; Kd 29.0 nM; Kd 150.0 nM; Kd 46.0 nM
- LCK (LCK proto-oncogene, Src family tyrosine kinase): Kd 47.0 nM
- LYN (LYN proto-oncogene, Src family tyrosine kinase): Kd 100.0 nM
- MAP2K5 (mitogen-activated protein kinase kinase 5): Kd 190.0 nM
- MAP3K20 (mitogen-activated protein kinase kinase kinase 20): Kd 11.0 nM
- MAP4K1 (mitogen-activated protein kinase kinase kinase kinase 1): Kd 890.0 nM
- MAPK11 (mitogen-activated protein kinase 11): Kd 36.0 nM
- MAPK14 (mitogen-activated protein kinase 14): Kd 460.0 nM
- MAPK8 (mitogen-activated protein kinase 8): Kd 450.0 nM
- NTRK2 (neurotrophic receptor tyrosine kinase 2): Kd 490.0 nM
- NTRK3 (neurotrophic receptor tyrosine kinase 3): Kd 600.0 nM
- PDGFRA (platelet derived growth factor receptor alpha): Kd 180.0 nM
- PDGFRB (platelet derived growth factor receptor beta): Kd 73.0 nM
- RET (ret proto-oncogene): Kd 870.0 nM
- TEK (TEK receptor tyrosine kinase): Kd 1000.0 nM
- TIE1 (tyrosine kinase with immunoglobulin like and EGF like domains 1): Kd 1000.0 nM
- TNNI3K (TNNI3 interacting kinase): Kd 360.0 nM

Compound: Nilotinib
